# Charcot-Marie-Tooth disease type 2E

Organism: Homo sapiens
Source: GenCC gene-disease validity submissions

Genes (1):
- NEFL (neurofilament light chain): supportive (autosomal dominant, Orphanet) PMID:20301462

Identifier: MONDO:0011894
